Adipose subcutaneous - Endothelial cells (cell type enriched in tissue)
Homo sapiens, Human Protein Atlas

Genes (192):
EMCN, ROBO4, FAM124B, ARHGAP42, OCIAD2, BTBD3, ERG, ANKRD29, FAM162B, GARRE1, LRRC8C, ICAM2, S1PR1, FAM241A, PREX2, TFPI2, JAG2, FLNB, DYSF, SHE, CX3CL1, MGST2, CD93, MEF2C, ENPEP,
CD2AP, TUSC3, MCTP1, LBR, PLCB1, SLC60A1, PDE9A, BCL6B, LPCAT2, MYH9, BAIAP2L1, RASIP1, TMC7, CLEC1A, CADPS2, GJC1, PLVAP, ZNF366, MECOM, CLDN5, DOCK4, ITGA1, MALL, COL25A1, KANK3,
CA8, TESC, EFNA1, GIMAP4, CEP68, EBF2, NES, NRARP, NEDD4, DACH1, ARHGAP29, TSPAN12, ESAM, GNAZ, PKP4, NOSTRIN, TANC1, ADGRF5, PTPRB, PZP, CCSER1, PRR29, FZD6, TM4SF1, FLI1,
CTTNBP2NL, FCHSD2, CYYR1, KCNJ8, TEK, NEURL1B, TIE1, THSD7A, BAALC, PRKCH, MAGI1, RASGRF2, VWF, PPP1R13B, MID2, FMNL3, AFDN, DIPK2B, ELK3, NOL4L, KL, PRKD2, FRMD3, MAP3K11, GIMAP5,
IFI27, TAOK2, GNG11, ADGRL4, RAPGEF5, TRPC6, ETS1, TINAGL1, PEAR1, RGS5, TSHZ1, EGFL7, SOX7, GIPC2, PECAM1, KIF26A, COX4I2, ARL15, CCM2L, TRIB2, COL15A1, ZBTB18, TSPAN7, TNFAIP1, LDB2,
TAP2, A2M, TM4SF18, MANSC1, KIF17, ARHGEF15, ADPRH, JAM2, MMRN2, ITPRIPL1, CDH5, TPD52, PML, CEP112, HLA-E, DNM3, MEOX1, CCDC178, SLC16A14, TNFRSF8, PDGFB, FGD5, SNRK, TNFRSF10A, EXOC6,
PLCG2, EFNB2, NR5A2, STIM2, NRP1, PABPC4L, DLL4, CDC42BPA, UTRN, INPP1, MYO5C, EPHA2, GIMAP1, ARHGAP31, ARAP3, IL3RA, NECTIN2, CFI, LRRC70, TSPAN9, SH2D3C, SCARF1, ADCY4, NXPE3, MYO1B,
ASAP1, GPR160, CTNND1, LRCH1, HOXB7, TCF4, ITGA6, CNOT6L, RAPGEF2, MEOX2, CLEC14A, CDK17, KDR, KCTD12, MYCT1, NCKAP5, BST2
